Organism: Homo sapiens
Source: Enrichr library Rummagene transcription factors
Set type: gene sets mined from supplementary tables of open-access papers
Resource: https://rummagene.com/

Genes (26):
GET4, ARMC2, ADAP1, ZDHHC18, CBR1, GALR1, HMGN2, FOXO3, PARPBP, PIGV, AFG1L, WASHC3, MAP3K6, PPIL6, SETD4, PRKAR1B, TEX2, ARRDC5, ERN1, IGF1, ARID1A, COX19, KDM4B, SFN, SUN1,
SLC9A1

Gene list: PMC9749721-dyac119 Supplementary data.pdf-22-RUNX1 RUNX1
Study: PMC9749721
